regulation of copper ion transmembrane transport
Gallus gallus, Gene Ontology annotations

Any process that modulates the frequency, rate or extent of copper ion transmembrane transport.

Identifier: GO:1902311
Synonyms: regulation of copper cation transmembrane transport; regulation of copper ion membrane transport
Parent terms: is a regulation of metal ion transport; is a regulation of monoatomic cation transmembrane transport
Regulates: regulates copper ion transmembrane transport
Aspect: biological process
Evidence codes: IBA biological aspect of ancestor

Genes annotated directly (1):
- SLC31A2 (solute carrier family 31 member 2): involved in, IBA
